hsa-miR-1298-5p
Homo sapiens, ENCORI (starBase), predicted sites supported by Argonaute CLIP-seq

Targets (1164):
SCG5 FXR1 CLCC1 RCHY1 ID2 PHC3 PTPRJ HERPUD2 OTUD1 ABI2 DRAM1 TAOK1 CREBZF AC026464.6 ERG CEMIP2 ECHDC2 EHF MTDH AL157392.5 ZNF84 ARNT2 TMEM150C ZBTB33 PAK1
OPA1 FECH NDUFS1 JAGN1 TYMS CDK5RAP2 MYO6 PRKAA1 LRIG3 LRRC58 LCA5 ANAPC13 AKAP11 MKI67 KLF9 PIP4K2A ARFGEF2 SPRED2 AC013489.1 MBOAT2 PCMTD2 AL353671.1 LPIN2 BNIP3 GEMIN2
SESN1 ABHD17B RBM33 DENND11 FZD3 ZBTB34 DCTN4 DDX3X S1PR1 STAU2 GRIA2 KIDINS220 R3HDM4 SYT13 MEAF6 PCDH19 STAU1 PDIA4 GPAT3 AMOTL1 CCNI NR3C1 UBL3 CDC73 SLAIN1
SH3GLB1 FNIP1 AC093884.1 GNA12 SPCS3 ELMO1 UTRN CDK14 CACUL1 KBTBD6 NTN4 C6orf62 HNRNPA3 TMEM245 FNDC3A SKIC3 MTPN FAM8A1 IPPK CYP26B1 PPARA CDC50B SNAP25 RACGAP1 MTMR4
ZCCHC14 NCS1 SLC25A36 PSAP ABI3BP RASSF1 CERK STS SCAMP1 ENO2 FAR1 STK35 SLC7A2 COMMD6 RPIA VCL KMT2C OCIAD1 TMEM268 JAZF1 CYBRD1 ANKS1A DNM3 PPP4R1 B2M
DSEL AC008695.1 ZNF138 AP000295.1 TRPS1 KIF3B MTMR9 FRMD6 ZNF561 ZBTB10 PTAR1 NOL8 SERBP1 AC116366.1 HYOU1 PIKFYVE PUDP AMD1 HNRNPD NSUN2 ITGB8 SC5D AL391628.1 KPNA4 RC3H2
RAP1GAP2 NADK MYO5A ABLIM1 LYRM4 PLAG1 CWC25 SGMS1 KIAA1549L GPBP1 PREP PAQR5 DPF3 IGF2BP1 GOLGA4 CDC42BPA DNAJB14 OTUD6B AGTPBP1 PANK3 FAM168B ARMC8 RIC3 PYGB MYEF2
HIPK3 ZDHHC20 FADS2 BACH1 SLC19A1 VMP1 KLF3 TRIM8 POLE3 ASF1A DHX15 TP53BP2 SPSB4 REPIN1 AKAP10 RPS6KA3 TRIB1 MOCS3 WEE1 B3GLCT USP47 AEBP2 PPM1B TGS1 CIC
MAMDC2 CANT1 WNK1 ZC3H13 WBP1L SRSF2 ZNF445 RAB5C EIF1AX YTHDF1 TLK2 FZD5 CBL MKLN1 ALG13 SKIL NLK TFAP4 COXFA4 REV3L PSMD10 WDR17 AC010422.8 HIPK1 ZNF451
MARK3 ZNF585A NEMP1 AP1AR RAB13 G2E3 AAK1 SETD7 VPS13A ZFAND4 FAM107B BRCA1 SSH3 NOVA1 NRAS RRS1 DCTN5 SMAD3 SDHAF2 CCDC82 CLTC SCOC PDF CCDC50 HSPA13
RBM27 ATP1A1 FKTN ADD1 CMTM4 IMPACT RTN4 SRD5A1 RASA2 FBXO21 PPIG GLT8D1 YTHDC2 ARL1 YIPF6 TANC2 SRSF6 CUL5 HIF1AN AC036214.3 ANKRD28 PGAM5 PURB SRPK2 PRDM4
GOLGA8A ETF1 ABHD13 SVIP SPOPL ITSN2 BBC3 RYR2 LGALSL ENC1 AC004687.2 MFN2 GRK3 FNBP1L SOWAHC ZNF365 SLC38A9 ABHD2 ZNF652 STX2 CRLF3 CGGBP1 CLIP1 VPS50 CCPG1
WDR36 SP1 CAPRIN2 NDFIP1 PCMTD1 MMD GXYLT1 MNT DLC1 HMGN3 GPSM2 MRPL58 ACADSB ZNF257 PTPRD BCAS1 DEDD SORBS1 ENAH ATXN1 CMBL MLEC KLHL28 DCP2 DNAJC13
LIN7C ZBTB41 NUFIP2 HMGA2 TMCC3 MAGT1 ARIH2 NCAM1 DBNL EDN1 CPEB4 UBE4A GCH1 UBN1 SERTAD2 ZNF607 OTUD3 SLC39A10 ELAVL1 TFCP2 AGPAT3 INHBB SEC16A RAPGEF6 TLR10
BUB3 ACBD3 HNRNPA1 NEK3 ADGRG6 SHANK2 APBB2 SDAD1 SCD SYNJ2BP DENND1B TMEM70 ADIPOR2 SNTB1 CNOT6L CEBPB RANGAP1 RFFL HOXC8 TFRC FBXL3 TPM3 ATG2B HLTF CSNK1G3
EBPL PPP4R3A EDC3 COX7C TMEM33 IGF2BP2 PTPN11 ABT1 GPM6B GSE1 LASP1 NPTX1 PEG10 GLCCI1 CACNA2D1 TANC1 GOLGB1 DNAJA1 EDIL3 SLC7A5 CDKN2AIP DNAJC10 HMGCS1 LPGAT1 SDCBP
SNX6 TMTC3 CDC42SE1 CBX6 DPH3 PIGS CKAP4 PDS5B BMP2 FOXP1 UBE2D2 ETNK1 CBLN2 MAP3K2 TTC3 UHMK1 MAPKAPK2 ZSWIM3 PPP2CA PTCD3 BIRC3 CDCA4 ECT2 TARS1 SEPTIN11
DLD ADGRF5 UBE3C DKK1 THUMPD3 ZIC5 TMEM170B SLC29A4 CASD1 MXI1 MUL1 PMM2 ABHD6 ARFGEF1 NPEPPS NUAK1 KLHL3 SUGT1 RO60 TENM3 BMP7 SAMD4B TMX3 CD274 SMNDC1
ATP11A ARFGAP3 FAT4 DNAJB11 S100A14 STAMBP CCDC71L TOP2A GRPEL2 ZFP37 SELENOF RAPH1 BTBD3 CNOT10 ARMC1 RDH11 MRS2 SNAI2 MRPS28 THRAP3 HMGB3 PRPF40A SCN9A COX15 CTDSPL2
ACO1 NEGR1 LPIN1 RAD50 BNIP3L MFHAS1 LCP1 SACS RHOBTB3 GMFB PRPF18 CDC42 G3BP1 ZNF107 UBE2D3 RAB2A RBM47 FAT3 GOLM2 KMT5B ETV3 TNFSF10 BNIP2 ABHD10 THBD
MYLIP VGLL3 MASTL MYO10 TSPYL4 XBP1 TMX4 FMR1 CHML COL6A2 SLC1A2 BID TMEM182 ZNF770 PIGK VIPAS39 BAZ1A SERPINH1 LIFR HECTD2 AGRN SLCO1A2 SQLE ADAMTS4 DNM2
CHD1 PRKAB2 SLC25A13 CORO1C TMEM100 ZBTB44 SPIN1 ATXN7 TAB3 MSH2 SCML1 CTHRC1 TXNL1 ZNF704 UBA52 ANK3 FGF1 LRIF1 ZMPSTE24 GK5 PPFIBP1 DNAJB4 ABCE1 WNT5A STXBP3
UFM1 SLC25A40 SERP1 SLC16A1 RBM26 VPS37A WDR83OS SMOC2 NRIP1 ATP9A NEFL TET2 USP25 DSTYK PLP1 ITPRID2 HDGF TINF2 TMEM165 CHIC1 USP22 DPY19L3 MPZL1 RNF38 CDCP1
FUBP3 CUL2 CTTNBP2NL HACD2 IL6ST TRAM1 RIGI NAA25 L3MBTL3 ATRX FBXL20 UPF2 TMF1 APOL6 ARIH1 MCCC2 CAMKV C1orf216 ZMYM2 PTP4A1 SF3B3 CAV1 TRIB2 PDK2 CD55
EPG5 IER3IP1 UBE2L3 PLEKHM2 KAT7 SH3D19 PPP3R1 SNX1 TMEM135 PRLR GDI2 NCOA3 SURF4 MEF2D GOPC LMO4 GSPT1 AC099811.2 GRB2 DSE GINS1 PABPC4L GNS BLTP1 ZC3H12C
UNC13A AKAP6 MACIR CRTC3 TTPAL GJA1 JDP2 SNX19 CD109 METAP2 PRKCI ULK3 BNC1 C1S DCUN1D4 DICER1 USP8 TARBP2 FAM171A1 SLC20A1 KHDRBS1 MTUS1 ARRDC4 PTEN FBXW7
AL139353.1 UQCRC1 MAPK6 SNTB2 EPB41L5 LMBR1 EGFR NAPB CLASP2 WDR82 CFL2 IFNAR1 AZIN1 HEATR5A AGL GPD2 OGT IPMK CREG1 SIAE DDX21 UBN2 ALDH9A1 PGM2L1 TMEM254
G3BP2 LAMC1 RAB11A FNDC3B ARHGEF37 PRKCH ALAD SLC11A2 GPAM SYT1 BCORL1 DMXL1 ATP11B CLDN12 SMAD5 DET1 PTPN4 TMBIM6 KIF4A TRIO ERLIN1 ITPR2 USP9X CAMTA1 LRRC7
ASH1L EGLN3 TLK1 PRCC SACK1H AFF4 GLOD4 TRIM2 MOB4 E2F7 RCOR1 AKAP13 RALBP1 PRKCSH CCDC186 YTHDF3 POF1B ACSL4 PCYOX1 NIPA1 PJA2 PIK3R3 IFNAR2 NMT1 NR2F2
FBXL5 EIF3F H2AZ2 METAP1 MIER1 GET1 WDR26 DYNC1LI2 CCNG1 HEMK2 ABCC3 RAB8B DCP1A TTYH3 LPL SPATA2 RICTOR SELENOS GNB4 DHDDS VPS13D CLN6 VTA1 SNW1 SUPT4H1
GSR COL12A1 GABRG1 PNISR LDLR PPFIA2 DDX55 UFL1 CDK6 CANX LSM11 ODF2L TMED10 CBFB ZFAND6 CPEB3 RIMOC1 CCDC25 ANKRD13D ZNF678 BCAR3 SSU72 CDV3 EDEM3 ZNF516
SEC24B MDH1 CSRNP3 EIF2S2 TEAD1 MBNL3 ERBIN PDCD6IP SELENOI CS AP5M1 GRB10 MGAT4A PIK3CB EIF4EBP2 SLC30A9 YWHAG ACVR2B PSMG3 FOXO3 API5 PDE4D PLK2 KBTBD2 NOTCH2
PABIR2 PNRC2 MKNK2 MRAS MAPKBP1 PGR ZBTB6 PLPP3 NECAP1 C11orf87 BAG4 PARP14 EXOSC6 CCNT2 CALU BMPR2 ARL6IP1 MEST PODXL PPP6R3 TNKS2 SYPL1 SAP18 GNG2 WDFY1
FARP1 ARHGAP17 SMYD2 NFAT5 TMEM167A ZDHHC23 RBM19 SERINC1 PLPP1 ZC3H14 CDK19 KATNAL1 SLC35A1 PRRX1 PDP2 TBL1XR1 LARP1 C1QL3 NFYB KPNA6 TES AL135905.2 XPO1 INTS14 MTERF4
RMDN3 RAB6A RAB27B RAPGEF1 HEXA ILK ZNF275 PIAS2 BCAT1 APPBP2 NEBL CD59 ARID2 UBE2N ZNF254 AGO1 UBE2K NCAPD2 HAUS6 ATP5ME MIDEAS DCUN1D2 SLK FGF2 RDX
DHFR SCARB2 ZBTB35 VDR MBTD1 GOLGA3 MAP3K3 TAB2 C4orf46 OGA MID1IP1 VPS13C SARAF ZSCAN25 CNIH1 AGFG1 CBR1 ANTXR2 SAMD8 RAB28 NAA30 LMNB2 RCN1 INTS2 CEMIP
VAC14 UBQLN2 PSME1 CAMK4 SAE1 RASA1 FAM171B TIPE3 RMI2 COG3 LUZP1 ONECUT2 TGFBR1 Z84488.1 JMJD1C BPNT2 TFDP2 SMCHD1 SIPA1L2 BCL7A ITGAV EEF1A1 CEP97 NUDCD3 FIGN
GFOD1 AP3M2 ANK2 DAG1 UBR3 CRYAB CAMSAP2 PAN3 SESN3 DFFA CKAP2 PLEKHJ1 CYSTM1 CH25H SETD5 PTGFRN MTCL1 PUS7L EXOC8 MTAP SGPL1 RBFOX2 TNRC6A RASAL2 TGOLN2
TCF4 ZNFX1 ACTB COL4A1 OTUD7B PTPN22 TRMT1L FIGNL1 MKX POU2F1 NFIB RPS6KB1 SRSF4 TGFBRAP1 KLF5 ATAD2 SPTBN1 CDH9 MMP14 SMC1A PLN PARP12 TNS1 HOXA13 INO80D
USP46 SEPTIN3 MAP3K9 TACC1 COMMD2 RAP2A PREX2 QKI PLEKHA2 ATP13A3 TSPAN3 NONO DIP2B KIF14 SLC4A7 SOCS4 PLCB1 CBX7 PLCG1 CDKN1A RP2 SLC30A4 NR4A1 ITM2B TRIM25
MEX3C GDAP1 TM9SF3 LNPK SORT1 NEO1 SNRPN REPS2 ARK2N CDC27 MAL2 SAP30L SNX13 ATP5PB PATL1 CHMP2B SECISBP2L CCN2 LPP ING5 NT5DC3 AP1S3 SSR3 MXRA7 PKNOX1
PDRG1 PI4K2B PRTG MAN1A2 MRTFB IFIT2 UBE2W TRIM5 ZNF460 ZNF627 THEM4 YWHAB CRKL XIAP TMOD2 SLC5A3 ZNF148 XRCC5 PBK GIT2 COG8 CAMK2G EIF4EBP1 JPT2 N4BP1
NOTCH1 RPRD1A TRIM9 SUCO ATP1B1 GABRG2 SF3A3 GPCPD1 FOXP2 VPS36 NTRK2 GFAP N4BP2 ADAM9 BAIAP2L1 NABP1 RAC1 AHCYL1 DDI2 STX12 IRS1 PRDX6 NET1 BARD1 TPP2
NR2C2 AFDN CCBE1 FDFT1 PPP4R2 NACC1 RAB39B ESYT2 SNURF CERS6 INSIG1 MYZAP CLIC4 CTDSP2 MMS22L RNF145 TSR2 TBC1D4 ARF6 B4GALT1 FAM91A1 MIEF1 COQ8A RAB5B PTK2
PTPRU IGF1R SLC25A44 DST MAP3K7 MPP1 RSF1 IGDCC3 PROSER1 WDFY2 RAB11FIP2 GNB1 S100A16 MSRB2 UBA3 PIK3C2A LRRFIP2 MOV10 MTR NFE2L1 KITLG PALS1 ARL6IP5 PICALM CRIM1
KLHL4 TLCD5 SEMA3C TRIM16 ADD3 TM4SF1 PSMB7 POU3F3 MAP1B ENTPD1 PAPSS1 CYP51A1 RAD51 ARPP19 LFNG HS1BP3 TXNRD1 VLDLR KIAA0319L RGS2 CCDC6 KCND2 SSH1 APC NAA15
ESR1 KPNB1 CNOT8 PISD SLC71A2 FZD4 CYLD MMP16 BAP1 ZNF141 ZNF626 PDIA5 IL27RA RAPGEF5
